Relations of Homo sapiens OPHN1 in curated interaction databases, through Pathway Commons

OPHN1 interacts with ARHGAP26 (IntAct/BioGRID) [PMID 28514442, 33961781]; CDC42 (BioGRID/HPRD) [PMID 9582072, 11998687, 31871319]; MAD2L1 (BioGRID) [PMID 33961781]; MYC (IntAct) [PMID 21150319]; NXF1 (BioGRID) [PMID 22658674]; RAC1 (BioGRID/HPRD) [PMID 9582072, 11998687]; RHOA (BioGRID/HPRD) [PMID 9582072, 11998687]; TRIM25 (BioGRID) [PMID 29117863]; VIRMA (BioGRID) [PMID 29507755].